mmu-miR-409-5p
Mus musculus, DIANA-TarBase v9

Targets supported by HITS-CLIP (2):
Cdc26, Trp63
